GO term: protein heterodimerization activity
Species: Candida albicans SC5314
Database: Gene Ontology annotations
Description: Binding to a nonidentical protein to form a heterodimer.
Identifier: GO:0046982
Parent terms: is a protein dimerization activity
Aspect: molecular function
Evidence codes: IEA electronic annotation; IMP mutant phenotype; IPI physical interaction; ISO sequence orthology

Genes annotated directly (6):
- DPB4 (DNA polymerase epsilon noncatalytic subunit): enables, IMP PMID:39207097; IEA
- HFL1 (DNA polymerase epsilon noncatalytic subunit): enables, IMP PMID:39207097; IEA
- KAR3 (Kar3p): enables, IPI with CGD:CAL0000190149 PMID:26024903
- PEX1 (AAA family ATPase peroxin 1): enables, ISO PMID:16978390
- PEX6 (AAA family ATPase peroxin 6): enables, ISO PMID:16978390
- USO5 (Uso5p): enables, IPI with CGD:CAL0000174788 PMID:26024903

Genes annotated directly: enables, IEA (32):
CAALFM_C104180WA, CAALFM_C107810CA, CAALFM_C112840WA, CAALFM_C208840WA, CAALFM_C210680WA, CAALFM_C303930WA, CAALFM_C503830CA, CAALFM_CR03460WA, CAALFM_CR05960WA, CAALFM_CR10180WA, CSE4, HAP3, HAP31, HAP5, HFL2, HHF1, HHF22, HHT1, HHT2, HHT21, HTA1, HTA2, HTA3, HTB1, NCB2,
SCM3, SPT3, SPT7, TAF12, TAF12L, TAF19, TAF60
